negative regulation of cardiac muscle hypertrophy
Macaca mulatta, Gene Ontology annotations

Any process that decreases the rate, frequency or extent of the enlargement or overgrowth of all or part of the heart due to an increase in size (not length) of individual cardiac muscle fibers, without cell division.

Identifier: GO:0010614
Parent terms: is a regulation of cardiac muscle hypertrophy; is a negative regulation of muscle hypertrophy
Regulates: negatively regulates cardiac muscle hypertrophy
Child terms with annotated genes: negative regulation of cardiac muscle hypertrophy in response to stress (2)
Aspect: biological process
Evidence codes: IEA electronic annotation

Genes annotated directly: involved in, IEA (7):
BMP10, CAV3, GATA5, NOTCH1, P2RX4, RGS2, TNFRSF1A

Further genes annotated to more specific terms (2):
ATP2B4 LMNA
